# HEL9217

Organism: Homo sapiens
Source: Harmonizome dataset CCLE Cell Line Gene Expression Profiles
Set type: cell line
Association: gene-cell line associations by differential expression of gene across cell lines
Measurement: gene expression by microarray

High expression (563):
RHCE, PSKH2, ASIC4, CST9L, SLA2, TAL1, SAMD14, GART, PUM3, SLC34A1, GPR85, RAB6B, MLLT3, ATP5PO, U2AF1, RPUSD4, ACSBG2, LY6G6F, GCOM1, GP9, ZNF202, LINC01565, CMTM5, FREM1, GDF3,
ESAM, GP1BA, RHD, CRYGD, CR1L, MYCT1, CCT8, GP6, RCL1, CRYZL1, UROD, AUNIP, ITLN1, PPP1R8, AQP10, HINFP, PWP2, CLVS2, SLC37A1, CHCHD4, HTRA2, LRRC75A, MPL, SELP, EPB42,
GYPE, MYL4, TREML1, BUB1, GTPBP8, CZIB, DNAAF3, HAUS6, P2RY1, FAM194C, SLX9, PRKG2, ALOX12, TOE1, NMNAT3, NDUFV3, DYNLT5, TRIM10, CD200R1, ACKR1, GNG8, HBBP1, FERMT3, ACSM3, GFI1B,
NDUFB6, RAB27B, TREML2, RUNX1, VASP, ZBTB11, GPR158, TMIGD2, YOD1, DNMT3B, KRI1, SLC19A1, ZMAT5, RIC1, CNRIP1, ARRB1, NCR3, SLAMF8, MS4A4A, CFAP161, SMARCAL1, GCSAML, RPF1, USP24, ICAM4,
TRPC3, SART3, CMAS, HBG2, LRRC7, STAB1, LTN1, FHL3, MTSS1, PPIH, TMPRSS3, SOD1, INO80C, MPIG6B, GLRA3, PIK3CB, AKAP19, RGS18, ZNF560, CA1, FCER1A, SIGLEC16, HEMGN, MLIP, NOL4L,
C11orf21, DNAJC8, TESPA1, CTTNBP2, CYP11A1, HBQ1, TIPE2, NRGN, RLN2, FOXRED1, TUSC1, TIE1, NINJ2, ABCC4, CCL23, RBPMS2, JAK2, NHEJ1, GJA4, FPR3, CHEK1, MRAP, CFAP45, TUBGCP4, PHF20,
ACRBP, DUT, DNMT1, SRSF4, PF4, IGSF10, BUD13, AIF1, PSTPIP2, ZDHHC21, COA7, HPGD, GAD1, HYAL3, DUSP19, FXN, FLT4, RAD52, GYPA, HBE1, CFAP210, CTSW, HDC, CETP, CNBD2,
BCL6B, PLCH1, DIP2A, PICALM, NAT8B, PAXBP1, NFRKB, IL7, GTF2B, PSMG1, S100PBP, DEPDC4, ODF1, CLEC1B, GYPB, RLN1, SAMSN1, RSKR, TUBB1, PAFAH1B2, GATA1, DMTN, STXBP5, C1QTNF9, PLEK,
ZPR1, MYO3B, DHX15, ITGA2B, PPAN, AK3, INKA1, CA3, SLC18A2, AMMECR1, CBFA2T3, PIN1P1, EYA3, MCM3AP, ALAS2, AMHR2, RHAG, IQSEC3, MAPRE1, OR7D2, SUCNR1, MS4A2, HBB, ANKRD55, FLI1,
DDX3Y, ABHD5, LRTM1, SUMO3, KLRG1, PPDPFL, ICOS, MS4A3, SKA3, STAR, MACO1, ZNF207, IL17B, MAST4, PSIP1, KCNIP2, RBM12B-AS1, NFE2, ART4, GJA5, SPATC1L, MOB3C, USP44, MYLK4, PRPF38A,
PRKCQ, SPTLC2, FOXN2, RNF8, KIAA1586, ATG4C, NCR1, UBR3, SSB, NPL, BCORL1, STARD8, RRP1, EIF1AY, MYLK3, SLC30A10, SHCBP1L, RUNX1T1, CPA3, BTK, SON, PLVAP, TMEM218, ZNHIT6, DMAC1,
GRIK4, PMS1, PTGIR, PARK7, PCNT, NOSTRIN, FBXL12, CX3CR1, CD244, FYRD1, FANCD2, URB1, SLC6A19, RGS9, MYOZ3, SHANK2-AS3, FAH, ANK1, ANKRD35, CAAP1, KEL, SNRNP40, ASH2L, BRD10, XK,
GAB3, ZNF589, CPAP, GATA2, KANSL3, PYCR2, GUCY1B1, HPSE2, STAT5A, C1orf174, SLC25A37, KLHL18, GFOD3P, MTERF2, WDR4, CHST2, SPTA1, CD84, CD2, CD226, OR5K1, LIN28B, SMIM12, ATP12A, ULK3,
EIF2S2, GLMN, PPP3R1, SETD4, ARL6IP4, TMEM69, SHANK3, CYTL1, EIF2B5, TFR2, STIL, INPP5B, LAPTM4B, GPR171, SIK3, RETN, SLC25A17, ZNF175, CCNDBP1, LOC340017, LRRC71, TRIM15, CAVIN2, ERMAP, NPRL3,
MIS18A, CTNNBL1, COIL, ZNF562, RNF26, SNAPC3, GP5, TBATA, COL2A1, SOS1, PROZ, PLEKHA8P1, HOXD13, TBPL1, RBM11, RFESD, CPOX, LINC01590, AGPAT4-IT1, TMEM217, YARS1, TTTY14, PRDM6, ANGPT1, SCP2D1,
CALHM6, SERBP1, SH3GL3, DCAF4L1, C3AR1, ZNF691, HTR5A, APBA2, PCCB, LTC4S, CA13, LAT, KLF1, PPIE, RAD51AP1, THYN1, TGIF2, SCN11A, CCDC32, MRM1, PIGP, ICAM5, PGM2, PKLR, PEPD,
RNF214, VPS11, NTRK1, LOC100506403, CNTLN, MAX, CRYBA4, UNC13D, DEFB124, PNRC2, TEX15, UTP11, PPIF, KDM5D, SCAMP2, NXF3, CELF2, UBE4A, ADAM2, LRRC8B, TM6SF1, MEX3B, MAN2A2, PTPN5, CEP85,
PPHLN1, RAVER1, HPGDS, GPX7, ZNF541, UBASH3B, SFXN2, NOL11, INPP5D, AK2, EXOSC10, CNOT10, ANP32A, SELENBP1, RPA2, BEND4, LEPR, USP33, RBM19, ITGA4, MCF2L2, MMRN1, GYPC, CDH26, UROS,
QTMAN, PLAGL2, PTGER3, KRT222, EXOSC8, PRDM11, KRT77, LPAR5, TF, ZBTB16, LY6G6D, GBGT1, CHAF1B, TFAP2E, CYB5R4, TRMT10C, IL27RA, PRICKLE1, UBXN8, DNAJC6, LTV1, HBD, SUPT20H, RNF2, ZMYM4,
DUSP7, ZNF740, CARD9, ITPA, MGA, FEV, STATH, SIRAL1, PIM1, FCER1G, SNAP23, LDB1, NUCLEOLIN, MYCBPAP, PGBD4, ODAD4, MTURN, ADCY7, C20orf203, DRC7, TOPORS, SPAG6, XPO4, HS2ST1, F2RL2,
CABP7, SAG, DUSP23, CDKL1, NPY1R, FLOT2, CROCC, SCARF1, STRIP1, MED28, FAM124B, RIPOR3, RNF34, AXDND1, ZNF660, EIF2B3, BLMH, RSPH1, DPAGT1, ARHGEF12, POLR1B, PECAM1, APLNR, FUT1, LOC286367,
NOP10, TGM5, GFRA2, ETS1, GCKR, ACOT11, RUNX1-IT1, ITPRIPL1, DYRK1A, ZFAND2B, CELA3B, LOC145783, BIN2, OSBPL6, SLCO1C1, LOC148413, OSBP2, RCC1, SETMAR, DONSON, TTC39B, FN3K, ABHD2, GATD3, WDR82,
YRDC, DOK2, WT1-AS, KIF2B, RD3, PRG2, TUBA4A, UBR1, TMEM91, PDE6H, PEAR1, KCNE3, HHEX

Low expression (239):
SMR3A KLF6 KRT36 ARHGAP12 BSG IQCF4P BLCAP ERO1A VPS9D1 GOLGA2 OSER1 TRBV7-8 SPATA33 ARFGAP1 CREB3 SGPL1 KIAA0930 SPATA7 TCEA2 GOLM2 NTN3 TPD52L2 UPK2 CLIP1 PCNX1
KCNJ4 TOB1 EEIG1 NPTXR ETNK2 ATAT1 TCTN1 COQ4 ATP6V1D CETN2 RBM3 NKX2-1-AS1 RAG2 TMED10 SPSB4 WASL FAM3A TOM1L2 C5orf15 FGF18 SPATA2 KCTD11 IFT54 OR10H1 TBL2
AKTIP RHBDD2 IFT43 IFT22 MMGT1 APBB2 CCSER2 XIAP PNRC1 SMIM14 FBXO21 HDHD5 CHM CMC4 SLC39A9 STK32C ZNF397 BGN CASK YIPF5 GRID2 RSPO3 PRKCA AGTRAP GDI1
NDOR1 CPNE3 UBE2H ZFP90 BICC1 PHAF1 TMEM243 TEAD3 KRT13 TSLIG3C FAM174A KLHDC2 RNF148 BOD1 COG7 VPS37D BRI3 DNAL4 ANKIB1 EMC10 ITFG1 DENND10P1 SYNE2 TMEM134 OLIG3
FBXO3 SNCAIP WDR88 IL17RA LILRA1 BBOF1 ZNF821 PIMREG DRD3 RAB22A KL ABHD17C SVIL BEST2 CBY1 CLOCK TOLLIP TEX56P PRAG1 SLC39A13 SDHAF1 VAPB B3GNT1 MXD4 PIERCE1
TTC21A BTG1 CREG2 SCN8A FAT1 ZNF75D NXPH4 STK36 RAPGEF1 IFNGR2 FBXL18 PIH1D2 UCKL1 TAF1L HCG9 TMED4 PRCP ABHD12 ACAP3 TOR1B SYAP1 HSF5 TTC12 POLN PURB
RXRA PHTF2 CRELD2 FSTL3 MAN1B1 CAMSAP1 DMPK KLHDC10 FAM24A HHAT IGF2R ECHDC2 LMF2 ECT2 KDM7A ZFP41 B3GAT1 STX16 NPC2 EPB41L1 YWHAB ALG12 PMM1 FAF2 FOCAD
ARHGEF5 HEXIM2 IQCK SPSB1 COPE ASB6 TSC2 TMEM205 PTRH1 CCL2 PLOD3 LOC100505710 PLCG1 LOC157273 PEDS1 LINC03122 ANAPC2 HPCAL4 DNAL1 PRR34 APPL2 SNX30 TELO2 NYAP2 TRIOBP
MAGEF1 ZMIZ2 SFTPA2 C10orf90 GPR107 PLXNA1 TTPAL RARRES2 ZBTB41 SMAD7 STAU1 TDO2 TM9SF1 PPDPF POU2AF3 ANKRD26 NXN ARRDC3 SPTAN1 WWC2-AS2 GAS8-AS1 KIF3A SNX13 ZNF563 ADAT1
STX1A ZDHHC9 HOMER3 GLG1 TSR3 SAMD8 SCARB2 FARP1 ADA2 SLC67A1 DOCK9 MTMR1 PIK3C2A CBX7
